mannose-1-phosphate guanylyltransferase (GTP) activity
Nakaseomyces glabratus CBS 138, Gene Ontology annotations

Catalysis of the reaction: alpha-D-mannose 1-phosphate + GTP = diphosphate + GDP-alpha-D-mannose.

Identifier: GO:0004475
Synonyms: GTP:mannose-1-phosphate guanylyltransferase activity
Parent terms: is a guanylyltransferase activity
Aspect: molecular function
Evidence codes: IDA direct assay; IEA electronic annotation

Genes annotated directly (2):
- PSA1: enables, IEA
- VIG9: enables, IDA PMID:10913825
